# PLEKHA5

Organism: Homo sapiens
Source: miEAA, NPInter mature

microRNAs (99):
- hsa-miR-150-3p
- hsa-miR-3163
- hsa-miR-26b-3p
- hsa-miR-1253
- hsa-miR-520d-3p
- hsa-miR-153-3p
- hsa-miR-142-3p
- hsa-miR-3161
- hsa-miR-513a-3p
- hsa-miR-577
- hsa-miR-25-3p
- hsa-miR-509-3p
- hsa-miR-320a-3p
- hsa-miR-506-3p
- hsa-miR-219a-1-3p
- hsa-miR-4291
- hsa-miR-302c-3p
- hsa-miR-4326
- hsa-miR-29c-3p
- hsa-miR-450b-3p
- hsa-miR-1278
- hsa-miR-320e
- hsa-miR-124-3p
- hsa-miR-320d
- hsa-miR-127-3p
- hsa-miR-221-3p
- hsa-miR-412-3p
- hsa-miR-122-3p
- hsa-miR-194-5p
- hsa-miR-548n
- hsa-miR-34b-3p
- hsa-miR-448
- hsa-miR-96-3p
- hsa-miR-449c-3p
- hsa-miR-1283
- hsa-miR-374b-3p
- hsa-miR-1286
- hsa-miR-581
- hsa-miR-130a-3p
- hsa-miR-186-3p
- hsa-miR-551b-3p
- hsa-miR-181c-3p
- hsa-miR-509-3-5p
- hsa-miR-622
- hsa-miR-545-3p
- hsa-miR-93-3p
- hsa-miR-574-3p
- hsa-miR-4256
- hsa-miR-3115
- hsa-miR-3143
- hsa-miR-548p
- hsa-miR-4274
- hsa-miR-628-3p
- hsa-miR-561-3p
- hsa-miR-1271-5p
- hsa-miR-298
- hsa-miR-579-3p
- hsa-miR-595
- hsa-miR-648
- hsa-miR-224-3p
- hsa-miR-548u
- hsa-miR-7-2-3p
- hsa-miR-26a-2-3p
- hsa-miR-195-3p
- hsa-miR-181a-3p
- hsa-miR-384
- hsa-miR-655-3p
- hsa-miR-3121-3p
- hsa-miR-802
- hsa-miR-644a
- hsa-miR-140-3p
- hsa-miR-922
- hsa-miR-7-1-3p
- hsa-miR-2113
- hsa-miR-106a-3p
- hsa-miR-4282
- hsa-miR-1197
- hsa-miR-1297
- hsa-miR-548v
- hsa-miR-599
- hsa-miR-522-3p
- hsa-miR-885-3p
- hsa-miR-340-3p
- hsa-miR-410-3p
- hsa-miR-183-3p
- hsa-miR-23b-3p
- hsa-miR-548d-3p
- hsa-miR-320c
- hsa-miR-570-3p
- hsa-miR-23a-3p
- hsa-miR-539-5p
- hsa-miR-4302
- hsa-miR-3160-3p
- hsa-miR-320b
- hsa-miR-524-3p
- hsa-miR-543
- hsa-miR-15b-3p
- hsa-miR-1265
- hsa-miR-17-3p
